# positive regulation of cell-cell adhesion

Organism: Caenorhabditis elegans
Source: Gene Ontology annotations
Aspect: biological process
Evidence codes: IGI genetic interaction

Any process that activates or increases the rate or extent of cell adhesion to another cell.

Genes annotated directly (1):
- srgp-1 (Rho-GAP domain-containing protein): involved in, IGI with hmp-1 PMID:21059849

Identifier: GO:0022409
Synonyms: up regulation of cell-cell adhesion; up-regulation of cell-cell adhesion; upregulation of cell-cell adhesion
Parent terms: is a regulation of cell-cell adhesion; is a positive regulation of cell adhesion
Regulates: positively regulates cell-cell adhesion
